rab guanyl-nucleotide exchange factor activity
Homo sapiens, Harmonizome dataset GO Molecular Function Annotations 2015

Stimulates the exchange of guanyl nucleotides associated with a GTPase of the Rab family. Under normal cellular physiological conditions, the concentration of GTP is higher than that of GDP, favoring the replacement of GDP by GTP in association with the GTPase. (Gene Ontology, GO_0017112)

Link: http://amigo.geneontology.org/amigo/term/GO:0017112
Set type: molecular function

Genes (30):
ALS2, DENND1A, DENND1B, DENND1C, DENND2A, DENND2B, DENND2C, DENND2D, DENND3, DENND4A, DENND4B, DENND4C, DENND5A, DENND5B, DENND6A, DENND6B, MADD, RAB3GAP1, RAB3GAP2, RAB3IL1, RAB3IP, RABGEF1, RGP1, RIC1, RIN2,
RIN3, SBF1, SBF2, TRAPPC1, TRAPPC4
